Regulator (lncRNA or gene): miR-124
Species: Homo sapiens
Database: LncTarD

Negatively regulated targets (1):
- MALAT1 (metastasis associated lung adenocarcinoma transcript 1): Hepatocellular carcinoma, PI3K/AKT signaling pathway(+); PMID 30500989
